# Monocyte, Bronchoalveolar system

Organism: Homo sapiens
Source: CellMarker 2.0
Tissue: Bronchoalveolar system
Condition: normal

Marker genes (1):
- CD14 (CD14 molecule): experiment (PMID 32983174)

Cell Ontology: CL:0000576
Papers: Re-analysis of Single Cell Transcriptome Reveals That the NR3C1-CXCL8-Neutrophil Axis Determines the Severity of COVID-19. Frontiers in immunology 2020 (PMID 32983174)
